NAADP-sensitive calcium-release channel activity
Macaca mulatta, Gene Ontology annotations

Enables the transmembrane transfer of a calcium ion by a channel that opens when nicotinic acid adenine dinucleotide phosphate (NAADP) has been bound by the channel complex or one of its constituent parts.

Identifier: GO:0072345
Parent terms: is a intracellularly gated calcium channel activity
Aspect: molecular function
Evidence codes: IBA biological aspect of ancestor; IEA electronic annotation

Genes annotated directly (5):
- MCOLN1 (mucolipin TRP cation channel 1): enables, IBA
- MCOLN2 (mucolipin TRP cation channel 2): enables, IBA
- MCOLN3 (mucolipin TRP cation channel 3): enables, IBA
- TPCN1 (two pore segment channel 1): enables, IEA
- TPCN2 (two pore segment channel 2): enables, IEA
